Organism: Homo sapiens
Source: miEAA, miRTarBase mature

microRNAs (22):
hsa-let-7a-5p hsa-let-7b-5p hsa-let-7c-5p hsa-let-7f-5p hsa-miR-1226-3p hsa-miR-149-5p hsa-miR-155-5p hsa-miR-16-5p hsa-miR-181b-5p hsa-miR-186-5p hsa-miR-3136-3p hsa-miR-320a-3p hsa-miR-320c hsa-miR-361-5p hsa-miR-3937 hsa-miR-423-3p hsa-miR-425-5p hsa-miR-615-3p hsa-miR-7155-3p hsa-miR-877-3p hsa-miR-92a-3p hsa-miR-99b-3p

microRNA set: EIF3C
